microRNA set: NONHSAG013610
Species: Homo sapiens
Database: miEAA, NPInter mature

microRNAs (2):
hsa-miR-19b-1-5p, hsa-miR-4295
